Organism: Homo sapiens
Source: Harmonizome dataset GeneSigDB Published Gene Signatures
Set type: PubMedID
Association: gene-PubMedID associations by PubMedID of publication reporting gene signature
Measurement: association by data aggregation

Genes (262):
ABCD3, ABLIM1, ACAA2, ACADSB, ACOX2, ACSF2, ACSL1, ACTG2, ADAM9, ADRA2A, AGTR1, AKR1C3, AKR7A2, ALCAM, ALDH3A2, AMFR, ANK3, ANKRD27, ANP32E, ANXA8, ANXA9, AP2S1, APOD, AQP3, ASF1A,
ATP6V0B, ATP6V1G1, BEX3, BLVRA, BMERB1, BMI1, BST2, BTG3, BTN3A3, C14orf132, C4B, CA2, CACYBP, CALU, CAMK2N1, CCL18, CCND1, CCNE1, CD24P4, CD47, CDC42BPA, CDH1, CDH3, CEACAM6, CENPN,
CFB, CHI3L2, CITED2, CKMT1A, CLN5, CLU, CNIH4, CNN3, COL6A3, COLEC12, COQ8A, COX6C, CP, CPA3, CRABP1, CRABP2, CRAT, CTPS1, CX3CL1, CXCL1, CYB5A, CYBRD1, CYFIP2, DHRS7B, DNPH1,
DUSP4, EBNA1BP2, ECHDC1, ECHDC2, EFNB2, ELF3, EPHX2, ERBB2, ESR1, ETFA, F11R, F2R, FABP7, FADD, FBP1, FGFR4, FJX1, FLNB, FMO5, FMOD, FOXC1, FXYD3, FZD1, FZD4, FZD6,
FZD7, GABRP, GALNT10, GALNT3, GATA3, GDPD3, GGH, GLDC, GPI, GPX4, GRB7, GRIA2, GSE1, GSTM1, GSTM3, GSTP1, GSTT1, H1-0, H2BC21, HEXIM1, HMGCS2, HOXB6, HSD17B4, HSPB8, ID4,
IFI6, IFRD1, IGF1R, IGFBP2, IGFBP5, INPP4B, IRS1, ITGB1BP1, ITPRID2, JADE2, JUP, KCNK1, KDELR2, KDELR3, KDM4B, KIT, KRT5, LAMC2, LAPTM4B, LPGAT1, LRBA, LRRFIP1, LTF, LXN, MAP2K4,
MAST4, MB, MCCC2, MED1, MED13L, MED24, MKNK2, MLLT11, MPHOSPH6, MRPS14, MSX2, MT1G, MTSS1, MUC1, MX1, MYOF, NAIP, NAT1, NDP, NEK4, NLRP2, NPEPPS, NQO1, NRBF2, NRG1,
NT5DC2, NUDT15, PAM, PAPSS2, PBX1, PDGFRA, PDK3, PEA15, PIK3R1, PIR, PLAAT3, PLAAT4, PLAT, PLK2, PLOD2, PLSCR1, PNPLA4, PON3, POSTN, PPIF, PPM1H, PRAME, PRDX4, PREP, PRKACB,
PSMB10, PSPH, PTPRK, PTPRN2, QDPR, RAB31, RABEP1, RALGPS1, REEP5, RFC3, RHOB, RNASE4, RSU1, S100A11, S100P, SAT1, SCNN1A, SCRN1, SCUBE2, SDC2, SEC16A, SELENBP1, SEMA3C, SERPINA1, SERPINH1,
SGCE, SH3YL1, SIAH2, SLC39A6, SLC49A3, SLPI, SMARCE1, SQLE, STK24, STOM, STX7, TAP1, TCEAL1, TCN1, TFAP2B, TFF3, TFPI2, TGFBR3, TMEM268, TMSB15A, TMSB15B, TNC, TP53BP2, TPM4, TRIM29,
TRPS1, TUSC3, UBA1, VAV3, VGLL1, WNT5A, WWP1, XBP1, YBX1, YBX3, ZFP36L2, ZIM2

Gene set: 15897907-SuppTable5
Study: PMID:15897907
Link: http://genesigdb.org/genesigdb/signaturedetail.jsp?signatureId=15897907-SuppTable5
